Gene list: pancreatic islet
Species: Homo sapiens
Database: Harmonizome dataset TISSUES Text-mining Tissue Protein Expression Evidence Scores
Description: Irregular microscopic structures scattered throughout the pancreas and comprising its endocrine part (the endocrine pancreas). In humans, they are composed of at least four types of cells: the alpha cells, which secrete glucagon; the beta cells, which are the most abundant and secrete insulin; the delta cells, which secrete somatostatin; and the PP cells, which secrete pancreatic polypeptide. Degeneration of the beta cells, whose secretion (insulin) is important in carbohydrate metabolism, is the major cause of type I diabetes mellitus. (BRENDA Tissue and Enzyme Source Ontology, BTO_0000991)
Set type: tissue
Association: protein-tissue associations from automated text-mining of biomedical literature
Measurement: association by text-mining

Genes (963):
INS, GCG, IAPP, GCK, ABCC8, SLC2A2, KCNJ11, FOXM1, SST, GIP, GAD2, PPY, PDX1, DPP4, PAX4, HMX1, NEUROG3, GLP1R, IRS2, NIT1, LAD1, NEUROD1, HNF1A, TCF7L2, INSR,
SLC30A8, IL1B, UCP2, PTPRN, FFAR1, MAFA, LEP, G6PC2, TCF7, NKX2-2, MEN1, CD4, BTC, HK1, IRS1, HLA-DQB1, GIPR, CDKAL1, ISL1, WFS1, HNF4A, HNF1B, AKT1, NKX6-1, GCGR,
SYTL4, FOXA2, GAST, CAPN10, GJD2, IGF1, INSM2, PAX6, PTPN3, IGF2BP2, GCKR, HLA-DQB3, FOXO1, CHGA, GHRL, CASP3, PC, PPARG, HHEX, STX1A, RAPGEF4, FAM3B, GPR119, TNF, SOD2,
MTNR1B, PCSK1, MNX1, NSF, GLIS3, LEPR, CCK, GAD1, CPE, TRAC, MAPK8IP1, PTPRD, PTPN12, PCSK2, KCNJ12, KCNJ8, PYY, G6PC1, TXNIP, DNAH8, CALM3, CALM2, CALM1, HLA-DQA1, ADCY2,
FASLG, HLA-DRB1, DDIT3, PKLR, HLA-B, VPREB1, RAB3A, PTPN11, ICA1, SLC30A10, CAT, SYT7, RAB27A, RETN, JUN, MAF, GPD2, MAFB, CLTRN, CALCA, STXBP1, PKM, NNT, PPARA, NES,
KRT19, GAL, FOXP3, CTLA4, HLA-C, PFKM, ALB, GPX1, PLA2G1B, CCND2, XBP1, CDC123, FFAR4, PASK, DECR1, PTF1A, SREBF1, EIF2S1, PDE3B, MTOR, OGT, CSH1, IGF2, ENSA, MAPK8,
ATF6, GPX5, C2CD4B, GPX4, MLXIPL, NPY, ADCYAP1, EIF2AK3, CSH2, HLA-DQA2, PTPN22, PSMA4, PRF1, ERN1, PRL, CHD4, ATF4, GRP, POMC, THADA, ATIC, NAMPT, RPH3A, VAMP2, SCG5,
CAMK1D, JAZF1, NOS2, SLC2A1, UNC13A, TSPAN8, CXCL10, BTBD10, SYT3, SNAP23, STX4, CREB1, JAK2, FTO, HSPD1, SHB, LIPE, FURIN, BAX, GLUD1, TMED6, SOX17, CHGB, STK39, TGFB1,
IL1RN, SSTR5, STAP2, REG1A, SSTR1, PARP1, FFAR2, CD38, PTH, STAT1, EXOC3L1, PLA2G6, HBA2, CDK4, CHCHD2P9, SOX13, SSTR2, DNTT, SYT8, PPP4C, SOCS1, NPS, KCTD20, SIRT1, REG3A,
TRH, RIMS2, SCGN, SUMO4, HBA1, CORO1C, RPS6KB1, CRP, GLB1, BCL2L1, SLC18A2, NLRP10, AP3S2, SYP, CDX2, PTPN1, NGF, NUDT3, SYT9, VEGFA, ADAMTS9, IL2, IL6, DOC2B, ABCA1,
STYX, RBP4, IL4, ACLY, BCL2L11, VIP, IGFBP1, CELA1, ICAM1, RFX6, INSRR, IL10, KCNQ1, ST3GAL4, CCL2, ACVR1C, FRK, STC1, STAT3, MGAM, DNAJC3, PPP2CA, CACNA1D, ALX3, GAPDH,
CAMK2G, IER3IP1, TFCP2, HYOU1, ANXA5, PCIF1, ADRA2A, ONECUT1, MRPS31, SOX4, EXTL3, SCG2, IFNA1, GHSR, DUSP9, IRF1, LGALS4, CCDC116, HADH, NTS, UCP1, POU3F4, SNAPIN, SOCS3, GHRH,
ACTB, MMD, CPA6, IL2RA, GPLD1, GK3, NR3C1, CCND1, CCNI2, NUPR1, CPB1, CD40LG, SIRT4, IGF1R, ZDHHC23, ZBED3, STXBP3, PFKFB2, SLC16A1, ACTG1, PTPA, TRIB3, GK, HLA-E, HMOX1,
ATP6V1H, HLA-A, ARNT, PTBP1, ADAM30, CNOT2, VDR, CREM, CLCN3, USF1, AGMO, DLX3, SRC, CD276, KCNJ3, FABP2, GPER1, NDUFA5, MAPK11, PTPMT1, FOXP2, FHDC1, NLRP2, IFIH1, FXN,
MIF, HSPA4, CAMK2B, RBBP5, VAMP3, ARAP1, SYT1, TG, GPR39, KLF11, CD40, TRPM3, PPY2P, IGFBP3, MADCAM1, NR0B2, AIRE, CASR, DDTL, SNX19, C2CD4A, IL1A, ADIPOR1, ADM, CSN1S1,
PFKFB3, LTA, PCNA, ACE, DLK1, ATP2A3, ILDR2, AKT2, IDE, DYNC1I2, DMBT1, FAM3D, NFKBIA, ENO2, FASN, KIF12, CDC42, RPS6, H3-7, PTEN, PYGM, TRPM5, H3-3A, EXT2, H3-3B,
CELA3B, CA2, HK2, MLYCD, ATF3, ADRB3, LDHA, FAM111A, ADIPOR2, COG2, SOX9, CDKN2C, CDH1, TLR4, CDKN1B, CISH, BMAL1, ATG7, VPS26A, FOXA1, FAM3A, PTPN2, REST, TXN, TCF3,
RAC1, USF2, ATP2B3, CACNA1E, SHBG, PSMD9, TICAM2, UCN3, NAPA, BCL11A, GSK3B, SERPINA12, UNC13B, MBOAT4, SEL1L, CFAP410, INSM1, DGKB, CNR1, RAC3, GIMAP5, FFAR3, ERI1, NNAT, CDKN2B,
RYR1, TSC2, PFKL, KCNB2, ATP12A, SLC30A5, PBXIP1, TNS1, TPO, ATP4A, GUCY2C, BRS3, CXCR3, CDK5, NPR1, SNTB2, DNAJC5, SSTR3, RAPGEF3, DPT, RAD52, PRDX4, FOS, THY1, FBP1,
HRK, G6PD, FGF1, PBX1, ZFAND6, COQ6, ARX, STXBP5L, SCD, TLR2, AEBP2, TF, MGAT4A, PYGB, UCP3, AFF2, PTGS2, PPP5C, LRP11, NME3, NR2F2, HMGN3, B2M, PTS, MLN,
MDH2, ITPR3, XIAP, BBS2, MICA, KRT20, ESR1, PPARGC1A, SYT5, CSN3, CDKN1C, DLL1, PPP1CB, KCNMA1, IRS4, FTH1, PYGL, MAPK3, FST, NIT2, PRKD1, PPARD, KIF27, NOTCH2NLA, PLD1,
TNFSF10, NOTCH2, CALB1, MAP3K1, FTL, MORN1, SEC61A1, SPRED3, PLA2G4A, PPP3CB, CD86, TAP1, DDC, TRMT10A, MAPK9, TLR3, SUCLG2, PLAGL1, CCKAR, CXCL12, MPP2, STAT5B, GART, CD44, PTHLH,
TNFAIP3, NAGK, PTK7, HSH2D, CGB7, PRLR, PTGR3, CGB5, RAB3C, MDH1, FMNL3, UFM1, SLC2A14, RFX7, SELL, NELFCD, AOC3, FADD, FKBP1A, RPH3AL, FOXA3, PLEKHH1, ME3, SYT4, APOC3,
CD80, TTR, SLC30A1, CGB3, CGB8, SPATA21, GH1, DDRGK1, AGT, LMX1A, SFXN5, PPP6C, PNPLA2, NFIB, SLC30A4, PLRG1, MET, NME4, GOT2, FGF2, GZMB, FGF21, SYT12, PTTG1, MYO5A,
NKX6-2, VGF, NFIA, PPP3CC, EXOC3, NPRL3, NOTCH1, CD5, ALPG, SYCN, ALPL, AVP, ALPP, PPP2CB, CBLN3, VPS13C, EGR1, CALR, H4C9, H4C14, H4C15, H4C8, H4C4, H4C6, H4C2,
H4C1, H4C5, H4C12, H4C11, H4C3, GSR, H4C13, LRPAP1, OMA1, H4C16, EIF4EBP1, HMGA2, TP53, NFAT5, CTH, EXOC2, FEM1B, TH, SSTR4, PPEF1, CASP8, TM7SF3, CCKBR, SERPINE1, CXCL1,
NOS1, CRTC2, ITPR1, PAM, KIF7, ME1, CDKN2A, HSPA5, GRID2IP, ADCY8, SOX2, CREB3L1, MLX, SNED1, NRK, HTT, ESR2, SHH, EXOC3L2, ARRB1, CASP9, NMUR1, STK11, PPCS, KIRREL2,
PDZD2, HSD11B1, RPE65, DAAM2, HES1, LPL, CAMKK2, GLS2, IL2RG, PPP1CC, CDC50CP, UGGT2, SPTA1, KCNC2, REEP2, DIABLO, EIF2A, RNLS, CALCR, CXCL9, MTMR9, ATP2B2, SMAD3, SGPP1, NFIC,
PRSS21, TMEM184A, PPP3CA, CABIN1, NFIX, ARHGDIA, NMUR2, PRKAA2, GPR83, EP300, CAMK2D, ADCY5, TLE2, CARTPT, SFXN2, IGF2-AS, APOB, ENTPD6, TAC1, KCNK16, ATP2A2, TFAM, RBM47, SPAG9, FADS1,
EXOC5, JUND, CBLN4, FGD1, TSPO, GPR75, ONECUT2, FGF7, KHK, TBC1D1, NANOG, WDR5, CD48, GHR, PROK1, CLECL1, ETNPPL, NPY4R, BGLAP, APOE, FGF4, SFXN3, RPS15, GPR84, BCAM,
SP1, CEBPB, GLI1, CCL4, PPP1CA, ASXL3, ACE2, CCL3, SPHK1, SCTR, GNAI3, PCSK1N, SPHK2, NTSR2, NMB, ACACB, SCG3, RIMS1, SMPD2, GPR27, STX3, SLC39A14, NPY2R, COX8A, KCNG2,
ITPR2, GNAZ, EIF2AK1, CDK11A, KCNAB2, MFN1, DDT, PTPN13, RUNDC3A, BAD, EIF2AK4, GAN, RIPK1, SLC32A1, DNM1L, APOA5, ELP1, P3H4, WDR13, NLRP3, MGLL, DUX4L9, DUX4L4, NALCN, MAP3K9,
HDAC3, NDUFB9, CLSTN3, GJC1, REM2, BRSK1, METTL3, GRM5, PCSK9, STX2, GCN1, TAGAP, GLP2R, KLF7, SI, SPO11, TNFRSF10C, ANXA11, RAP2A, SAG, ADRB1, ELSPBP1, TIPRL, HOXA6, SYTL2,
MFNG, CTSB, CLSTN1, GRM8, PRKDC, DUX4L8, MOCS2, PSMA2, HCRTR1, PLD2, ARF6, HDAC1, AIFM1, MIR107, TCF12, SLC17A6, NRG4, ALG10, STK3, SLC17A5, AIMP1, GPM6A, PDE1C, HEXA, ATP5F1B,
SLC16A7, UTS2, ADRB2, HOXC10, BLK, SIRT3, FRY, STAT6, AANAT, NRDC, STK26, NRGN, GRB2, RAP2B, RAB1B, SAR1A, DAGLA, ARF3, SLC22A6, SYT2, MBTPS1, SLC16A4, GSK3A, CST1, AKR1B1,
PITX1, SLC16A3, HSD17B6, MANBA, NR4A3, UCN, PCSK7, ACP4, HOXC9, DNPEP, AATF, ALOX12, PFKP, TLE3, MAP2K3, ACVR1B, IRX2, AMPD2, TRPM4, RAB40AL, ACACA, HDAC9, SLC17A7, SV2B, GSX1,
AHR, CDX4, SEPTIN5, ADRA2C, IRX1, EMC10, CPN1, OXR1, CNTN5, DEAF1, ATG5, KCNG1, IGLV3-21, DYNLT3, TNFRSF11B, DISP2, HSPA14, MIR27B, DNPH1, JMJD6, ZC3H11A, SUN3, ARFIP1, GRM4, GINS1,
IFNL2, MDK, AK6, FEM1C, MSH4, STC2, ATP10D, HMG20A, SPRY4, STX6, NOVA1, HIPK3, ATP2C1, SLC12A7, ARAF, ESPL1, ASS1, TGOLN2, TLE4, CDC7, ATF2, CARD17P, P2RX7, RAC2, MARK2,
SSR4, SPATA2, SCARB1, HOXB6, IGF2BP3, HAP1, KCNA4, DMXL2, RAB2A, PTPRN2, OTUB2, PSMC6, CHRFAM7A
